# maple syrup urine disease type IA

Organism: Rattus norvegicus
Source: Rat Genome Database disease ontology annotations
Evidence codes: ISO sequence orthology

A maple syrup urine disease characterized by mental and physical retardation, feeding problems, and a maple syrup odor to the urine that has material basis in homozygous or compound heterozygous mutation in the BCKDHA gene, which encodes the E1-alpha subunit of the branched-chain alpha-keto acid dehydrogenase complex (BCKDC), on chromosome 19q13.

Genes annotated directly (4):
- Bckdha (branched chain keto acid dehydrogenase E1 subunit alpha): ISO from OMIM; ISO from ClinVar PMID:10694918
- Bckdhb (branched chain keto acid dehydrogenase E1 subunit beta): ISO from ClinVar PMID:11448970
- Dbt (dihydrolipoamide branched chain transacylase E2): ISO from ClinVar PMID:1547285
- Bckdk (branched chain ketoacid dehydrogenase kinase): ISO from ClinVar PMID:25741868

Identifier: DOID:0061203
Synonyms: BCKDHA-RELATED DISORDER; Maple Syrup Urine Disease, Intermediate, Type IA; Maple Syrup Urine Disease, Type 1A; MSUD1A
Parent terms: is a autosomal recessive disease; is a maple syrup urine disease
